Relations of Homo sapiens CHRNB4 in curated interaction databases, through Pathway Commons

CHRNB4 interacts with ABHD14A (BioGRID) [PMID 33961781]; ADCY3 (BioGRID) [PMID 33961781]; ADGRE5 (BioGRID) [PMID 33961781]; ALG9 (BioGRID) [PMID 33961781]; ANO6 (BioGRID) [PMID 33961781]; ATP12A (BioGRID) [PMID 33961781]; ATP13A2 (BioGRID) [PMID 33961781]; ATP13A3 (BioGRID) [PMID 33961781]; BNIP1 (BioGRID) [PMID 33961781]; C1QL1 (BioGRID) [PMID 33961781]; CHRNA2 (HPRD) [PMID 8906617]; CHRNA3 (HPRD) [PMID 1725184]; CHRNA4 (HPRD) [PMID 8906617]; CHRNA5 (BioGRID/HPRD) [PMID 9655874, 33961781]; CNNM1 (BioGRID) [PMID 33961781]; CYB5R1 (BioGRID) [PMID 33961781]; DNAJB9 (BioGRID) [PMID 33961781]; DPY19L4 (BioGRID) [PMID 33961781]; EDA (BioGRID) [PMID 33961781]; EIF2AK3 (BioGRID) [PMID 33961781]; ERMP1 (BioGRID) [PMID 33961781]; FAM131B (BioGRID) [PMID 33961781]; FKBP14 (BioGRID) [PMID 33961781]; GABRB3 (BioGRID) [PMID 33961781]; GALNT12 (BioGRID) [PMID 33961781].
CHRNB4 interacts with GLRB (BioGRID) [PMID 33961781]; GLT8D2 (BioGRID) [PMID 33961781]; GP1BB (BioGRID) [PMID 33961781]; GPR89A (BioGRID) [PMID 33961781]; GPR89B (BioGRID) [PMID 33961781]; GRAMD1A (BioGRID) [PMID 33961781]; HLA-F (BioGRID) [PMID 33961781]; HS6ST2 (BioGRID) [PMID 33961781]; ICAM4 (BioGRID) [PMID 33961781]; LEMD2 (BioGRID) [PMID 33961781]; LMF1 (BioGRID) [PMID 33961781]; LMF2 (BioGRID) [PMID 33961781]; LSR (BioGRID) [PMID 33961781]; LYNX1 (IntAct) [PMID 27460145, 27485575]; LYPD6 (IntAct) [PMID 27344019]; MAN1A2 (BioGRID) [PMID 33961781]; MEOX2 (BioGRID) [PMID 32296183]; MFAP3 (BioGRID) [PMID 33961781]; MIB2 (BioGRID) [PMID 33961781]; PANX1 (BioGRID) [PMID 33961781]; PCDHGC4 (BioGRID) [PMID 33961781]; PGAP1 (BioGRID) [PMID 33961781]; PIGB (BioGRID) [PMID 33961781]; PLD6 (BioGRID) [PMID 33961781]; PRKAA1 (BioGRID) [PMID 31900314].
CHRNB4 interacts with RHBDD1 (BioGRID) [PMID 33961781]; RHBDD3 (BioGRID) [PMID 33961781]; RNF123 (BioGRID) [PMID 29676528]; RNF130 (BioGRID) [PMID 33961781]; RNF215 (BioGRID) [PMID 33961781]; RPS27A (BioGRID) [PMID 33961781]; SELENOT (BioGRID) [PMID 33961781]; SEMA4F (BioGRID) [PMID 33961781]; SGCB (BioGRID) [PMID 33961781]; SIDT2 (BioGRID) [PMID 33961781]; SPAG4 (BioGRID) [PMID 33961781]; SPPL2B (BioGRID) [PMID 33961781]; SQSTM1 (BioGRID) [PMID 33961781]; TAPBP (BioGRID) [PMID 33961781]; TMEM131 (BioGRID) [PMID 33961781]; TMEM39A (BioGRID) [PMID 33961781]; TMEM59L (BioGRID) [PMID 33961781]; TMEM87B (BioGRID) [PMID 33961781]; TMEM9B (BioGRID) [PMID 33961781]; TMTC3 (BioGRID) [PMID 33961781]; TRIM25 (BioGRID) [PMID 29117863]; TTC17 (BioGRID) [PMID 33961781]; TUSC3 (BioGRID) [PMID 33961781]; UBA52 (BioGRID) [PMID 33961781]; UBB (BioGRID) [PMID 33961781].
CHRNB4 interacts with UBC (BioGRID) [PMID 33961781]; UBQLN1 (HPRD) [PMID 16091357]; UGT3A2 (BioGRID) [PMID 33961781].
CHRNB4 is in a complex with CHRNA2 (CORUM) [PMID 8906617].